Gene list: Primary Adrenal Insufficiency
Species: Homo sapiens
Database: Harmonizome dataset DisGeNET Gene-Disease Associations
Link: https://www.disgenet.org/browser/0/1/0/C3887896
Set type: disease
Association: gene-disease associations curated from genetic association studies
Measurement: genetic association by data aggregation from genome-wide association and other genetic association studies

Genes (26):
- CDKN1C (cyclin dependent kinase inhibitor 1C)
- STAR (steroidogenic acute regulatory protein)
- ANGPT1 (angiopoietin 1)
- GZMB (granzyme B)
- NCR1 (natural cytotoxicity triggering receptor 1)
- TM7SF2 (transmembrane 7 superfamily member 2)
- NUDT10 (nudix hydrolase 10)
- NR5A1 (nuclear receptor subfamily 5 group A member 1)
- VPS51 (VPS51 subunit of GARP complex)
- POMC (proopiomelanocortin)
- NR3C1 (nuclear receptor subfamily 3 group C member 1)
- ANGPT2 (angiopoietin 2)
- NNT (nicotinamide nucleotide transhydrogenase)
- POLE (DNA polymerase epsilon, catalytic subunit)
- GNAS (GNAS complex locus)
- CLEC16A (C-type lectin domain containing 16A)
- GLUL (glutamate-ammonia ligase)
- SAMD9 (sterile alpha motif domain containing 9)
- AIRE (autoimmune regulator)
- SGPL1 (sphingosine-1-phosphate lyase 1)
- FGD1 (FYVE, RhoGEF and PH domain containing 1)
- REN (renin)
- CRH (corticotropin releasing hormone)
- TPO (thyroid peroxidase)
- CYP11A1 (cytochrome P450 family 11 subfamily A member 1)
- NR0B1 (nuclear receptor subfamily 0 group B member 1)
